Organism: Homo sapiens
Source: ChEA3 tissue library, all tissues
Content: genes co-expressed with the factor in samples of this tissue

Co-expressed genes (300):
LTA, SDHB, PLP2, NOP2, EIF3I, SCAMP3, MRPL24, CHCHD4, PHB1, S100A11, MRPL17, AUP1, PRELID1, SEC13, F8A3, BCAP31, EIF6, ATP6V0E1, CISD3, CCDC137, NAA10, PSMB3, ADRM1, PSMA5, IL3,
OAZ1, CBR1, SDHD, EIF3K, GHITM, ST6GALNAC4, GRPEL1, RGS19, DEXI, ETFA, AK2, MRTO4, ESRRA, COASY, IFRD2, RAD23A, HAX1, EBNA1BP2, FAM174C, DUSP5P1, ECHS1, TYROBP, ZNRD2, PSMD13, GSTO1,
EIF3G, SLC25A5, B4GALT3, AGTRAP, BRMS1, INTS5, DDX56, RAB5C, PRICKLE4, AURKAIP1, NME2, TUSC2, STOML2, ARPC4, GFUS, ACY1, NDUFAF2, MRPL14, NME1, MRPS24, RER1, RPS19BP1, GUK1, TTC4, DUS1L,
RRS1, PLAAT3, RNH1, GLA, COX14, CHCHD2, POLD2, SSNA1, SPR, CSNK2B, LTAP1, SNF8, PPP4C, SELENOF, PRKCD, ANTKMT, MYDGF, SSR2, TWF2, SCO2, MSRB1, PSME2, ANXA11, STX10, PSMD8,
TAGLN2, ALAS1, ORMDL2, PREB, TRIM21, ABCF2, GPT, KARS1, ATP5MC1, NAXE, MGST2, P4HB, TSPO, APRT, MDH2, ALDOA, S100A10, SRA1, LAGE3, HM13, EOLA2, SYNGR2, RPL27, TNFRSF1A, DDT,
GRK6, UQCRFS1, TLCD1, FBXW10, ATP5PB, SLC25A10, CRYBB2, TYSND1, NOP16, ATP5F1C, NTMT1, SERF2, GNGT2, ZNHIT2, CHMP2A, PA2G4, CCDC124, FKBP1A, RAB5IF, NDUFAB1, IFI35, PRELID3B, SRPRA, GBA1, BUD23,
RETSAT, CFAP410, EMG1, HINT2, RPL29, TMEM54, ARPC1A, ATP6V1F, CLPP, MYD88, FBXW5, PEPD, RHOG, RHOC, TUBG1, RPL26L1, PSMB6, TMEM205, STAT6, PSMB2, MGAT1, GATC, TMEM208, MRPS34, APEX2,
SHKBP1, GSTK1, BP-21264C1.1, POLR2E, SERPINB6, COLGALT1, ZDHHC5, BOP1, TRAPPC14, HTATIP2, ELF4, MRPL36, VASP, EIF4A3, MRPL12, DGAT1, THAP7, TPD52L2, YIF1A, C11orf24, SF3B4, POLR2J, CIB1, SECTM1, NR2C2AP,
ETHE1, MRPS2, SLC43A3, PHLDA2, RABL2B, FARSA, IMPDH1, GPATCH4, NAPA, ZNF408, ARF1, PSMB1, FICD, STT3A, LMAN2, JTB, NDUFB10, JOSD2, EDF1, IMP4, TAP1, RTCB, MRPS15, CYCS, SCYL1,
MYL12B, GAPDHP55, MLST8, PSMA7, CD63, GRN, VAMP8, SRM, MRPL37, ATP5F1B, CCDC86, URM1, CYC1, CRTC2, TPI1, CAPG, RHOA, STXBP2, RILP, CAPZB, MRPL18, PSME3, RAC2, NANS, RAB35,
SQOR, PPP1R7, SURF4, CDK7, FEN1, TK1, TXN, TFIP11, MRPS7, MRPL43, TOMM6, SCAMP2, WDR55, UPF3A, TMEM14B, CYB561D2, PRDX3, FOXRED1, TPI1P4, LGALS1, HLA-A, SFXN4, SLC35A4, C19orf53, ARPC3,
SLC61A1, EFHD2, MTCH2, TCIRG1, NOP10, TPM3, RELB, SRXN1, FTL, RNF167, TALDO1, SARS1, COMMD5, BET1L, TMEM109, TMEM179B, GNG10, TOMM22, DDX39A, KIAA2013, HNRNPF, BAX, AGPAT2, PPIB, COMMD9

Transcription factor: MLX (MAX dimerization protein MLX)
